Transcription factor: Rela (Rela proto-oncogene, NFKB subunit) (part 1 of 4)
Species: Mus musculus
Database: TFLink, small- and large-scale evidence

Targets (13893):
1110004F10Rik, 1500011B03Rik, 1600014C23Rik, 1700001K19Rik, 1700001O22Rik, 1700003F12Rik, 1700010I14Rik, 1700013G24Rik, 1700020L13Rik, 1700020N01Rik, 1700025C18Rik, 1700056E22Rik, 1700064H15Rik, 1700069L16Rik, 1700109H08Rik, 1810010H24Rik, 1810024B03Rik, 1810049J17Rik, 1810062G17Rik, 2010106E10Rik, 2010109A12Rik, 2010315B03Rik, 2200002D01Rik, 2210016L21Rik, 2310002L09Rik,
2310009B15Rik, 2310022A10Rik, 2310033P09Rik, 2310034G01Rik, 2310057M21Rik, 2310061I04Rik, 2410002F23Rik, 2410137M14Rik, 2510039O18Rik, 2610008E11Rik, 2610021A01Rik, 2610318N02Rik, 2700049A03Rik, 2810021J22Rik, 2810408A11Rik, 3110001I22Rik, 3110070M22Rik, 3300002I08Rik, 4833439L19Rik, 4921504E06Rik, 4921508M14Rik, 4930404H24Rik, 4930408O17Rik, 4930438A08Rik, 4930455H04Rik,
4930503B20Rik, 4930503L19Rik, 4930512M02Rik, 4930518I15Rik, 4930519G04Rik, 4930519P11Rik, 4930522L14Rik, 4930523C07Rik, 4930524J08Rik, 4930535I16Rik, 4930544D05Rik, 4930550C14Rik, 4930553M12Rik, 4930558K02Rik, 4930564D02Rik, 4930595D18Rik, 4931422A03Rik, 4933406P04Rik, 4933408J17Rik, 4933415A04Rik, 4933424G06Rik, 4933427D14Rik, 4933430I17Rik, 5730522E02Rik, 6030452D12Rik,
6330409D20Rik, 6430548M08Rik, 6430550D23Rik, 6820408C15Rik, 9130008F23Rik, 9130213A22Rik, 9130230L23Rik, 9430015G10Rik, 9430069I07Rik, 9530068E07Rik, 9830107B12Rik, 9930022D16Rik, 9930111J21Rik1, 9930111J21Rik2, A130051J06Rik, A130057D12Rik, A1bg, A2m, A330017A19Rik, A430033K04Rik, A530016L24Rik, A530064D06Rik, A530084C06Rik, A630001G21Rik, A630023A22Rik,
A630076J17Rik, A730061H03Rik, A730071L15Rik, A830005F24Rik, A830082N09Rik, A930002H24Rik, A930003A15Rik, A930004D18Rik, A930033H14Rik, AA474408, AA986860, Aaas, Aacs, Aadac, Aagab, Aak1, Aamdc, Aamp, Aar2, Aars1, Aars2, Aarsd1, Aasdh, Aasdhppt, Aass,
Aatf, Aatk, AB124611, Abat, Abca1, Abca13, Abca17, Abca2, Abca3, Abca4, Abca5, Abca6, Abca7, Abca8a, Abca8b, Abca9, Abcb10, Abcb1a, Abcb1b, Abcb4, Abcb6, Abcb7, Abcb8, Abcb9, Abcc1,
Abcc10, Abcc2, Abcc3, Abcc4, Abcc5, Abcc6, Abcd1, Abcd2, Abcd3, Abcd4, Abce1, Abcf1, Abcf2, Abcf3, Abcg1, Abcg2, Abcg3, Abcg5, Abcg8, Abhd10, Abhd11, Abhd12, Abhd13, Abhd14a, Abhd14b,
Abhd15, Abhd16a, Abhd16b, Abhd17a, Abhd17b, Abhd17c, Abhd18, Abhd2, Abhd3, Abhd4, Abhd5, Abhd6, Abhd8, Abi1, Abi2, Abi3, Abi3bp, Abitram, Abl1, Abl2, Ablim1, Ablim2, Ablim3, Abr, Abracl,
Abraxas1, Abraxas2, Abt1, Abtb1, Abtb2, Abtb3, Acaa1a, Acaa1b, Acaa2, Acaca, Acacb, Acad10, Acad11, Acad12, Acad8, Acad9, Acadl, Acadm, Acads, Acadsb, Acadvl, Acap1, Acap2, Acap3, Acat1,
Acat2, Acat3, Acbd3, Acbd4, Acbd5, Acbd6, Acbd7, Accs, Acd, Ace, Acer2, Acer3, Ache, Acin1, Ackr4, Ackr5, Acly, Acmsd, Acnat2, Aco1, Aco2, Acod1, Acot1, Acot11, Acot12,
Acot13, Acot2, Acot3, Acot4, Acot6, Acot7, Acot8, Acot9, Acox1, Acox2, Acox3, Acp1, Acp2, Acp3, Acp5, Acp6, Acp7, Acsf2, Acsf3, Acsl1, Acsl3, Acsl4, Acsl5, Acsm1, Acsm2,
Acsm5, Acss1, Acss2, Acta2, Actb, Actbl2, Actg1, Actg2, Actl6a, Actn1, Actn3, Actn4, Actr10, Actr1a, Actr1b, Actr2, Actr3, Actr3b, Actr5, Actr6, Actr8, Actrt3, Acvr1, Acvr1b, Acvr1c,
Acvr2a, Acvr2b, Acvrl1, Acy1, Acy3, Acyp1, Ada, Adam10, Adam11, Adam15, Adam17, Adam19, Adam22, Adam26a, Adam26b, Adam28, Adam3, Adam33, Adam5, Adam8, Adam9, Adamts1, Adamts10, Adamts13, Adamts17,
Adamts3, Adamts4, Adamts5, Adamts6, Adamts7, Adamtsl2, Adamtsl3, Adamtsl4, Adamtsl5, Adap1, Adap2, Adar, Adarb1, Adat1, Adat2, Adat3, Adck1, Adck2, Adck5, Adcy10, Adcy3, Adcy7, Adcy8, Adcy9, Add1,
Add3, Adgb, Adgra2, Adgra3, Adgre1, Adgre4, Adgre5, Adgrf1, Adgrg1, Adgrg2, Adgrg5, Adgrg6, Adgrl1, Adgrl2, Adgrv1, Adh1, Adh4, Adh5, Adh7, Adhfe1, Adi1, Adipoq, Adipor1, Adipor2, Adk,
Adm, Adm2, Adnp, Adnp2, Ado, Adora1, Adora2a, Adora2b, Adora3, Adpgk, Adprh, Adprm, Adprs, Adra1a, Adra1b, Adra2b, Adrb1, Adrb2, Adrm1, Adsl, Adss1, Adss2, Adtrp, Aebp2, Aen,
Afap1, Afap1l1, Afap1l2, Afdn, Aff1, Aff4, Afg1l, Afg2a, Afg3l1, Afg3l2, Afmid, Afp, Aftph, Aga, Agap1, Agap3, Agbl3, Agbl5, Ager, Agfg1, Agfg2, Aggf1, Agk, Agl, Agmo,
Ago1, Ago2, Ago3, Ago4, Agpat1, Agpat2, Agpat3, Agpat4, Agpat5, Agps, Agrn, Agrp, Agt, Agtpbp1, Agtrap, Agxt2, Ahctf1, Ahcy, Ahcyl1, Ahcyl2, Ahdc1, Ahi1, Ahnak, Ahnak2, Ahrr,
Ahsa1, Ahsa2, Ahsg, AI987944, Aicda, Aida, Aif1, Aif1l, Aifm1, Aifm2, Aifm3, Aig1, Aim2, Aimp1, Aimp2, Aip, Aipl1, Aire, Airim, Ajm1, Ajuba, Ak1, AK157302, Ak2, Ak3,
Ak4, Ak5, Ak6, Ak8, Ak9, Akain1, Akap1, Akap10, Akap11, Akap13, Akap14, Akap17b, Akap3, Akap7, Akap8, Akap8l, Akap9, Akip1, Akirin1, Akirin2, Akna, Akr1a1, Akr1b1, Akr1b10, Akr1b7,
Akr1b8, Akr1c12, Akr1c13, Akr1c14, Akr1c18, Akr1c19, Akr1cl, Akr1e1, Akr7a5, Akt1, Akt1s1, Akt2, Akt3, Aktip, Alad, Alas1, Alb, Albfm1, Alcam, Aldh16a1, Aldh18a1, Aldh1a2, Aldh1a3, Aldh1b1, Aldh1l1,
Aldh1l2, Aldh2, Aldh3a1, Aldh3a2, Aldh3b1, Aldh4a1, Aldh5a1, Aldh6a1, Aldh7a1, Aldh8a1, Aldh9a1, Aldoa, Aldob, Aldoc, Alg1, Alg10, Alg11, Alg12, Alg13, Alg14, Alg2, Alg3, Alg5, Alg6, Alg8,
Alg9, Alkbh1, Alkbh2, Alkbh3, Alkbh4, Alkbh5, Alkbh6, Alkbh7, Alkbh8, Alms1, Alox12b, Alox5ap, Alox8, Aloxe3, Alpk1, Alpk2, Alpl, Als2, Als2cl, Alx1, Alyref, Alyref2, Amacr, Ambp, Ambra1,
Amd1, Amdhd1, Amdhd2, Amer1, Amer3, Amfr, Amigo1, Amigo2, Amigo3, Ammecr1, Ammecr1l, Amn1, Amot, Amotl1, Amotl2, Ampd2, Ampd3, Amy1, Amz1, Amz2, Anapc1, Anapc10, Anapc11, Anapc13, Anapc15,
Anapc16, Anapc2, Anapc4, Anapc5, Anapc7, Ang, Angel1, Angel2, Angpt1, Angpt2, Angpt4, Angptl2, Angptl3, Angptl4, Angptl7, Angptl8, Ank, Ank1, Ank2, Ank3, Ankdd1b, Ankef1, Ankfy1, Ankhd1, Ankib1,
Ankk1, Ankle1, Ankle2, Ankmy1, Ankmy2, Ankra2, Ankrd1, Ankrd10, Ankrd12, Ankrd13a, Ankrd13b, Ankrd13c, Ankrd13d, Ankrd16, Ankrd17, Ankrd2, Ankrd22, Ankrd24, Ankrd26, Ankrd27, Ankrd28, Ankrd33b, Ankrd34a, Ankrd35, Ankrd37,
Ankrd39, Ankrd40, Ankrd42, Ankrd44, Ankrd46, Ankrd49, Ankrd50, Ankrd52, Ankrd54, Ankrd55, Ankrd6, Ankrd60, Ankrd63, Ankrd9, Anks1, Anks3, Anks4b, Anks6, Ankub1, Ankzf1, Anln, Ano10, Ano6, Ano7, Ano8,
Anp32a, Anp32b, Anp32e, Anpep, Antkmt, Antxr2, Anxa1, Anxa11, Anxa2, Anxa2r2, Anxa3, Anxa4, Anxa5, Anxa6, Anxa7, Aoah, Aoc1, Aoc1l1, Aoc1l3, Aopep, Aox1, Aox4, Ap1ar, Ap1b1, Ap1g1,
Ap1g2, Ap1m1, Ap1s1, Ap1s2, Ap1s3, Ap2a1, Ap2a2, Ap2b1, Ap2m1, Ap2s1, Ap3b1, Ap3b2, Ap3d1, Ap3m1, Ap3m2, Ap3s1, Ap3s2, Ap4b1, Ap4e1, Ap4m1, Ap4s1, Ap5b1, Ap5m1, Ap5s1, Ap5z1,
Apaf1, Apba1, Apba3, Apbb1, Apbb1ip, Apbb2, Apbb3, Apc, Apc2, Apcdd1, Apcs, Apeh, Apex1, Apex2, Aph1a, Aph1b, Aph1c, Api5, Apip, Aplf, Aplnr, Aplp1, Aplp2, Apmap, Apoa2,
Apoa5, Apob, Apobec1, Apobec2, Apobec3, Apobr, Apoc1, Apoc2, Apoe, Apoh, Apol7c, Apold1, Apon, Apoo, Apool, App, Appbp2, Appl1, Appl2, Aprt, Aptx, Aqp11, Aqp3, Aqp7, Aqp8,
Aqp9, Aqr, Ar, Araf, Arap1, Arap2, Arap3, Arb2a, Arc, Arcn1, Areg, Arel1, Arf1, Arf2, Arf3, Arf4, Arf5, Arf6, Arfgap1, Arfgap2, Arfgap3, Arfgef1, Arfgef2, Arfgef3, Arfip1,
Arfip2, Arfrp1, Arg1, Arg2, Arglu1, Arhgap1, Arhgap10, Arhgap11a, Arhgap12, Arhgap15, Arhgap17, Arhgap18, Arhgap19, Arhgap20, Arhgap21, Arhgap22, Arhgap23, Arhgap24, Arhgap25, Arhgap26, Arhgap27, Arhgap28, Arhgap29, Arhgap30, Arhgap31,
Arhgap32, Arhgap33, Arhgap35, Arhgap39, Arhgap4, Arhgap40, Arhgap42, Arhgap44, Arhgap45, Arhgap6, Arhgap8, Arhgap9, Arhgdia, Arhgdib, Arhgdig, Arhgef1, Arhgef10, Arhgef10l, Arhgef11, Arhgef12, Arhgef15, Arhgef17, Arhgef18, Arhgef19, Arhgef2,
Arhgef26, Arhgef28, Arhgef3, Arhgef37, Arhgef39, Arhgef4, Arhgef40, Arhgef6, Arhgef7, Arhgef9, Arid1a, Arid1b, Arid2, Arid3a, Arid3b, Arid4a, Arid4b, Arid5a, Arid5b, Arih1, Arih2, Ark2n, Arl1, Arl10, Arl11,
Arl13b, Arl14ep, Arl15, Arl16, Arl2, Arl2bp, Arl3, Arl4a, Arl4c, Arl4d, Arl5a, Arl5b, Arl5c, Arl6, Arl6ip1, Arl6ip4, Arl6ip5, Arl6ip6, Arl8a, Arl8b, Arl9, Armc1, Armc10, Armc2, Armc5,
Armc6, Armc7, Armc8, Armc9, Armcx1, Armcx3, Armcx5, Armcx6, Armh1, Armh3, Arnt, Arpc1a, Arpc1b, Arpc2, Arpc3, Arpc4, Arpc5, Arpc5l, Arpin, Arpp19, Arpp21, Arrb1, Arrb2, Arrdc1, Arrdc2,
Arrdc3, Arrdc4, Arsa, Arsb, Arsg, Arsi, Arsk, Art2b, Art3, Art4, Art5, Arv1, Arvcf, Arx, As3mt, Asah1, Asap1, Asap2, Asap3, Asb1, Asb10, Asb11, Asb13, Asb15, Asb16,
Asb2, Asb3, Asb4, Asb5, Asb6, Asb7, Asb8, Ascc1, Ascc2, Ascc3, Ascl4, Asf1a, Asf1b, Asgr1, Asgr2, Ash1l, Ash2l, Asic1, Asic3, Asic5, Asl, Asns, Asnsd1, Aspa, Aspg,
Asph, Asphd1, Aspm, Asprv1, Aspscr1, Asrgl1, Ass1, Aste1, Astl, Astn1, Asxl1, Asxl2, Atad1, Atad2, Atad2b, Atad3a, Atad5, Atat1, Ate1, Atf1, Atf2, Atf3, Atf4, Atf5, Atf6,
Atf6b, Atf7, Atf7ip, Atg10, Atg101, Atg12, Atg13, Atg14, Atg16l1, Atg16l2, Atg2a, Atg2b, Atg3, Atg4a, Atg4b, Atg4c, Atg4d, Atg5, Atg7, Atg9a, Atg9b, Atic, Atl1, Atl2, Atl3,
Atm, Atmin, Atn1, Atoh7, Atoh8, Atosa, Atosb, Atox1, Atp10a, Atp10d, Atp11a, Atp11b, Atp11c, Atp12a, Atp13a1, Atp13a2, Atp13a3, Atp13a4, Atp1a1, Atp1a2, Atp1a3, Atp1a4, Atp1b1, Atp1b2, Atp1b3,
Atp23, Atp2a2, Atp2a3, Atp2b1, Atp2b2, Atp2b4, Atp2c1, Atp2c2, Atp4a, Atp5f1a, Atp5f1b, Atp5f1c, Atp5f1d, Atp5f1e, Atp5if1, Atp5mc1, Atp5mc2, Atp5mc3, Atp5me, Atp5mf, Atp5mg, Atp5mj, Atp5mk, Atp5pb, Atp5pd,
Atp5pf, Atp5po, Atp6ap1, Atp6ap2, Atp6v0a1, Atp6v0a2, Atp6v0a4, Atp6v0b, Atp6v0c, Atp6v0d1, Atp6v0d2, Atp6v0e, Atp6v0e2, Atp6v1a, Atp6v1b1, Atp6v1b2, Atp6v1c1, Atp6v1d, Atp6v1e1, Atp6v1f, Atp6v1g1, Atp6v1g2, Atp6v1h, Atp7a, Atp7b,
Atp8a1, Atp8a2, Atp8b1, Atp8b2, Atp8b3, Atp8b4, Atp8b5, Atp9a, Atp9b, Atpaf1, Atpaf2, Atpsckmt, Atr, Atraid, Atrip, Atrn, Atrnl1, Atrx, Atxn1, Atxn10, Atxn1l, Atxn2, Atxn2l, Atxn3, Atxn7,
Atxn7l1, Atxn7l2, Atxn7l3, Atxn7l3b, AU040320, AU041133, Auh, Aunip, Aup1, Aurka, Aurkaip1, Aurkb, Auts2, Aven, Avil, Avl9, Avpi1, AW146154, AW554918, Awat1, Axdnd1, Axin1, Axin2, Axl, AY074887,
Azgp1, Azi2, Azin1, Azin2, B230217C12Rik, B230307C23Rik, B2m, B3galnt1, B3galnt2, B3galt2, B3galt4, B3galt5, B3galt6, B3gat3, B3glct, B3gnt2, B3gnt3, B3gnt5, B3gnt6, B3gnt7, B3gnt8, B3gnt9, B430305J03Rik, B4galnt1, B4galt1,
B4galt3, B4galt4, B4galt5, B4galt6, B4galt7, B4gat1, B930094E09Rik, B9d1, B9d2, Baat, Babam1, Babam2, Bacc1, Bace1, Bace2, Bach1, Bach2, Bad, Bag1, Bag2, Bag3, Bag4, Bag5, Bag6, Bahcc1,
Bahd1, Baiap2, Baiap2l1, Bak1, Bambi, Banf1, Banf2, Bank1, Banp, Bap1, Bard1, Barhl1, Basp1, Batf, Batf2, Batf3, Bax, Baz1a, Baz1b, Baz2a, Baz2b, BB014433, Bbc3, Bbip1, Bbof1,
Bbox1, Bbs1, Bbs10, Bbs12, Bbs2, Bbs4, Bbs5, Bbs7, Bbs9, Bbx, BC024978, BC025920, BC029722, BC034090, BC035044, BC049762, BC051142, BC106179, Bcam, Bcan, Bcap29, Bcap31, Bcar3, Bcas1, Bcas2,
Bcas3, Bcat1, Bcat2, Bccip, Bcdin3d, Bche, Bckdha, Bckdhb, Bckdk, Bcl10, Bcl11a, Bcl11b, Bcl2, Bcl2a1a, Bcl2a1b, Bcl2a1c, Bcl2a1d, Bcl2l1, Bcl2l11, Bcl2l12, Bcl2l13, Bcl2l15, Bcl2l2, Bcl3, Bcl6,
Bcl6b, Bcl7a, Bcl7b, Bcl7c, Bcl9, Bcl9l, Bclaf1, Bclaf3, Bco2, Bcor, Bcorl1, Bcr, Bcs1l, Bdh1, Bdh2, Bdkrb2, Bdnf, Bdp1, Bean1, Becn1, Bend3, Bend4, Bend5, Bend6, Bend7,
Best1, Bet1, Bet1l, Bfar, Bfsp1, Bfsp2, Bhlhb9, Bhlhe22, Bhlhe40, Bhlhe41, Bhmt, Bicd2, Bicdl1, Bid, Bik, Bin1, Bin2, Bin3, Birc2, Birc3, Birc5, Birc6, Bivm, Blcap, Blk,
Blm, Blmh, Blnk, Bloc1s1, Bloc1s2, Bloc1s3, Bloc1s4, Bloc1s5, Bloc1s6, Bltp1, Bltp3a, Bltp3b, Blvra, Blvrb, Blzf1, Bmal1, Bmal2, Bmf, Bmi1, Bmp1, Bmp2, Bmp2k, Bmp7, Bmp8a, Bmpr1a,
Bmpr2, Bms1, Bmx, Bmyc, Bnc2, Bnip1, Bnip2, Bnip3, Bnip3l, Boc, Bod1, Bod1l, Bok, Bola1, Bola2, Bola3, Boll, Bop1, Bora, Borcs5, Borcs6, Borcs8, Bpgm, Bphl, Bpi,
Bpifc, Bpnt1, Bpnt2, Bptf, Braf, Brap, Brat1, Brca1, Brca2, Brcc3, Brd1, Brd10, Brd2, Brd3, Brd4, Brd7, Brd8, Brd9, Brdt, Brf1, Brf2, Bri3, Bri3bp, Brip1, Brix1,
Brk1, Brme1, Brms1, Brms1l, Brox, Brpf1, Brpf3, Brsk1, Brsk2, Brwd1, Brwd3, Bscl2, Bsdc1, Bsg, Bsn, Bspry, Bst1, Bst2, Btaf1, Btbd1, Btbd10, Btbd19, Btbd2, Btbd3, Btbd6,
Btbd7, Btbd8, Btbd9, Btc, Btd, Btf3, Btf3l4, Btg1, Btg2, Btg3, Btk, Btla, Btn2a2, Btnl10, Btnl9, Btrc, Bub1, Bub1b, Bub3, Bud13, Bud23, Bud31, Bysl, Bzw1, Bzw2,
C130050O18Rik, C1d, C1galt1, C1galt1c1, C1qa, C1qb, C1qbp, C1qc, C1ql1, C1ql4, C1qtnf1, C1qtnf12, C1qtnf6, C1ra, C1rb, C1rl, C1s1, C2, C2cd2, C2cd2l, C2cd3, C2cd5, C3, C3ar1, C4b,
C5ar1, C5ar2, C6, C730034F03Rik, C8b, C8g, C9, Ca11, Ca13, Ca14, Ca2, Ca4, Ca5a, Ca5b, Ca7, Ca8, Ca9, Caap1, Cab39, Cab39l, Cabcoco1, Cabin1, Cables2, Cabp1, Cabyr,
Cacfd1, Cachd1, Cacna1a, Cacna1b, Cacna1c, Cacna1d, Cacna1e, Cacna1f, Cacna1g, Cacna1s, Cacna2d1, Cacna2d4, Cacnb1, Cacnb2, Cacnb3, Cacng1, Cacng2, Cacng8, Cactin, Cacul1, Cacybp, Cad, Cadm1, Cadm4, Cadps2,
Cage1, Calcoco1, Calcrl, Cald1, Calhm1, Calhm2, Calhm5, Calhm6, Calm1, Calm2, Calm3, Calm4, Calm5, Calml3, Calml4, Calr, Calr3, Calr4, Calu, Camk1, Camk1d, Camk2a, Camk2b, Camk2d, Camk2g,
Camk2n1, Camk2n2, Camk4, Camkk1, Camkk2, Camkmt, Caml, Camp, Camsap1, Camsap2, Camta1, Camta2, Cand1, Cand2, Cant1, Canx, Cap1, Cap2, Capn1, Capn10, Capn15, Capn2, Capn5, Capn7, Capn8,
Capns1, Caprin1, Caprin2, Capsl, Capza1, Capza2, Capzb, Card10, Card11, Card14, Card19, Card6, Card9, Carf, Carhsp1, Carinh, Carm1, Carmil1, Carmil3, Carnmt1, Cars1, Cars2, Casc3, Casd1, Cask,
Caskin1, Caskin2, Casp1, Casp12, Casp16, Casp2, Casp3, Casp4, Casp6, Casp7, Casp8, Casp8ap2, Casp9, Casq1, Casq2, Cass4, Cast, Castor1, Castor2, Casz1, Cat, Catip, Catsper2, Catsperd, Catspere2,
Catsperg1, Catsperz, Cav1, Cav2, Cavin1, Cavin3, Cavin4, Cbarp, Cbfa2t2, Cbfa2t3, Cbfb, Cbl, Cblb, Cblc, Cbll1, Cbln3, Cbln4, Cbr1, Cbr3, Cbr4, Cbs, Cbx1, Cbx2, Cbx4, Cbx5,
Cbx6, Cbx7, Cbx8, Cby1, Cc2d1a, Cc2d1b, Cc2d2a, Ccar1, Ccar2, Ccdc102a, Ccdc107, Ccdc112, Ccdc116, Ccdc117, Ccdc12, Ccdc120, Ccdc121rt3, Ccdc122, Ccdc124, Ccdc126, Ccdc127, Ccdc13, Ccdc134, Ccdc136, Ccdc137,
Ccdc138, Ccdc14, Ccdc141, Ccdc146, Ccdc148, Ccdc149, Ccdc15, Ccdc150, Ccdc154, Ccdc157, Ccdc158, Ccdc159, Ccdc162, Ccdc163, Ccdc167, Ccdc17, Ccdc170, Ccdc171, Ccdc174, Ccdc175, Ccdc177, Ccdc178, Ccdc179, Ccdc18, Ccdc180,
Ccdc181, Ccdc186, Ccdc187, Ccdc191, Ccdc196, Ccdc22, Ccdc25, Ccdc28a, Ccdc28b, Ccdc30, Ccdc32, Ccdc33, Ccdc34, Ccdc38, Ccdc39, Ccdc40, Ccdc43, Ccdc47, Ccdc50, Ccdc51, Ccdc57, Ccdc59, Ccdc6, Ccdc61, Ccdc62,
Ccdc63, Ccdc66, Ccdc69, Ccdc71, Ccdc71l, Ccdc73, Ccdc74a, Ccdc77, Ccdc78, Ccdc8, Ccdc80, Ccdc82, Ccdc83, Ccdc85b, Ccdc85c, Ccdc86, Ccdc87, Ccdc88a, Ccdc88b, Ccdc88c, Ccdc9, Ccdc90b, Ccdc91, Ccdc92, Ccdc93,
Ccdc97, Ccdc9b, Ccer2, Cchcr1, Ccin, Ccl1, Ccl11, Ccl12, Ccl17, Ccl2, Ccl20, Ccl22, Ccl24, Ccl25, Ccl27a, Ccl3, Ccl4, Ccl5, Ccl6, Ccl7, Ccl8, Ccl9, Ccm2, Ccn1, Ccn2,
Ccn4, Ccna2, Ccnb1, Ccnb2, Ccnc, Ccnd1, Ccnd2, Ccnd3, Ccndbp1, Ccne1, Ccne2, Ccnf, Ccng1, Ccng2, Ccnh, Ccni, Ccnj, Ccnjl, Ccnk, Ccnl1, Ccnl2, Ccno, Ccnq, Ccnt1, Ccnt2,
Ccny, Ccnyl1, Ccp110, Ccpg1, Ccr1, Ccr10, Ccr1l1, Ccr2, Ccr3, Ccr4, Ccr5, Ccr6, Ccr7, Ccr8, Ccr9, Ccrl2, Ccs, Ccsap, Ccser1, Ccser2, Cct2, Cct3, Cct4, Cct5, Cct6b,
Cct7, Cct8, Ccz1, Cd101, Cd109, Cd14, Cd151, Cd160, Cd164, Cd180, Cd1d1, Cd1d2, Cd2, Cd200, Cd200r1, Cd200r1l, Cd200r3, Cd200r4, Cd207, Cd209d, Cd22, Cd226, Cd244a, Cd247, Cd24a,
Cd27, Cd274, Cd276, Cd28, Cd2ap, Cd2bp2, Cd300a, Cd300c, Cd300c2, Cd300e, Cd300lb, Cd300ld, Cd300ld3, Cd300lf, Cd302, Cd320, Cd33, Cd34, Cd36, Cd37, Cd38, Cd3d, Cd3e, Cd3g, Cd40,
Cd40lg, Cd44, Cd46, Cd47, Cd48, Cd5, Cd52, Cd53, Cd55, Cd59a, Cd5l, Cd6, Cd63, Cd68, Cd69, Cd70, Cd72, Cd74, Cd79a, Cd79b, Cd80, Cd81, Cd82, Cd83, Cd84,
Cd86, Cd8b1, Cd9, Cd93, Cd96, Cd99l2, Cda, Cdadc1, Cdan1, Cdc123, Cdc14a, Cdc14b, Cdc16, Cdc20, Cdc20b, Cdc23, Cdc25a, Cdc25b, Cdc25c, Cdc26, Cdc27, Cdc34, Cdc37, Cdc37l1, Cdc40,
Cdc42, Cdc42bpa, Cdc42bpb, Cdc42bpg, Cdc42ep1, Cdc42ep2, Cdc42ep3, Cdc42ep4, Cdc42ep5, Cdc42se1, Cdc42se2, Cdc45, Cdc50a, Cdc5l, Cdc6, Cdc7, Cdc73, Cdca2, Cdca3, Cdca4, Cdca5, Cdca7, Cdca7l, Cdca8, Cdcp1,
Cdh1, Cdh15, Cdh17, Cdh2, Cdh22, Cdh23, Cdh24, Cdh3, Cdh8, Cdhr4, Cdhr5, Cdin1, Cdip1, Cdipt, Cdiptos, Cdk1, Cdk10, Cdk11b, Cdk12, Cdk13, Cdk14, Cdk15, Cdk16, Cdk17, Cdk18,
Cdk19, Cdk2, Cdk20, Cdk2ap1, Cdk2ap2, Cdk4, Cdk5, Cdk5r1, Cdk5rap1, Cdk5rap2, Cdk5rap3, Cdk6, Cdk7, Cdk8, Cdk9, Cdkal1, Cdkl1, Cdkl2, Cdkl3, Cdkl4, Cdkl5, Cdkn1a, Cdkn1b, Cdkn1c, Cdkn2a,
Cdkn2aip, Cdkn2b, Cdkn2c, Cdkn2d, Cdkn3, Cdnf, Cdon, Cdpf1, Cdr2, Cdr2l, Cds1, Cds2, Cdt1, Cdv3, Cdx2, Cdx4, Cdyl, Cdyl2, Ceacam1, Ceacam19, Ceacam2, Ceacam9, Cebpa, Cebpb, Cebpd,
Cebpe, Cebpg, Cebpz, Cebpzos, Cecr2, Cela1, Cela3a, Celf1, Celf2, Celf3, Celf5, Celf6, Celsr1, Celsr2, Celsr3, Cemip, Cemip2, Cenatac, Cend1, Cenpa, Cenpb, Cenpc1, Cenpe, Cenpf, Cenph,
Cenpi, Cenpk, Cenpl, Cenpm, Cenpn, Cenpo, Cenpp, Cenpq, Cenps, Cenpt, Cenpu, Cenpv, Cenpw, Cenpx, Cep104, Cep112, Cep120, Cep126, Cep128, Cep131, Cep135, Cep152, Cep162, Cep164, Cep170,
Cep170b, Cep19, Cep192, Cep20, Cep250, Cep290, Cep295, Cep350, Cep41, Cep43, Cep44, Cep55, Cep57, Cep57l1, Cep63, Cep68, Cep70, Cep72, Cep76, Cep78, Cep83, Cep85, Cep85l, Cep89, Cep95,
Cep97, Cept1, Cercam, Cerk, Cerkl, Cers1, Cers2, Cers4, Cers5, Cers6, Cert1, Ces1b, Ces1c, Ces1d, Ces1e, Ces1f, Ces1h, Ces2a, Ces2c, Ces2e, Ces2h, Cetn2, Cetn3, Cetn4, Cfap119,
Cfap126, Cfap157, Cfap184, Cfap20, Cfap206, Cfap210, Cfap221, Cfap251, Cfap298, Cfap299, Cfap300, Cfap36, Cfap410, Cfap44, Cfap45, Cfap46, Cfap52, Cfap53, Cfap54, Cfap57, Cfap58, Cfap61, Cfap69, Cfap70, Cfap73,
Cfap74, Cfap77, Cfap91, Cfap97, Cfap97d1, Cfb, Cfc1, Cfdp1, Cfh, Cfhr1, Cfhr2, Cfi, Cfl1, Cfl2, Cflar, Cfp, Cgas, Cggbp1, Cgn, Cgnl1, Cgref1, Cgrrf1, Ch25h, Chac1, Chac2,
Chad, Chadl, Chaf1a, Chaf1b, Champ1, Chat, Chchd1, Chchd2, Chchd2l2, Chchd3, Chchd4, Chchd5, Chchd6, Chchd7, Chd1, Chd1l, Chd2, Chd3, Chd4, Chd6, Chd7, Chd8, Chd9, Chdh, Chek1,
Chek2, Cherp, Chfr, Chi3l1, Chic2, Chid1, Chil4, Chit1, Chka, Chkb, Chm, Chmp1a, Chmp1b2, Chmp2a, Chmp2b, Chmp3, Chmp4b, Chmp5, Chmp6, Chmp7, Chn1, Chn2, Chordc1, Chp1, Chpf,
Chpf2, Chpt1, Chrac1, Chrm3, Chrm5, Chrna9, Chrnb1, Chrnb2, Chst10, Chst11, Chst12, Chst13, Chst14, Chst15, Chst2, Chst3, Chst7, Chst8, Chsy1, Chsy3, Chtf18, Chtf8, Chtop, Chuk, Churc1,
Ciao1, Ciao2a, Ciao2b, Ciao3, Ciapin1, Ciart, Cib1, Cib2, Cibar1, Cic, Cidea, Cideb, Cidec, Ciita, Cilk1, Cilp2, Cimap1b, Cimap1c, Cimap3, Cimip2c, Cimip3, Cimip4, Cimip5, Cinp, Cip2a,
Cipc, Cirbp, Cirsr, Cisd1, Cisd2, Cisd3, Cish, Cit, Cited2, Cited4, Ciz1, Ckap2, Ckap2l, Ckap4, Ckap5, Ckb, Cklf, Cks1b, Cks2, Clasp1, Clasp2, Clasrp, Clba1, Clca1, Clca2,
Clca4b, Clcc1, Clcf1, Clcn1, Clcn2, Clcn3, Clcn4, Clcn5, Clcn6, Clcn7, Cldn1, Cldn10, Cldn12, Cldn14, Cldn23, Cldn3, Cldn34c1, Cldn34d, Cldn5, Cldnd1, Clec10a, Clec12a, Clec16a, Clec1a, Clec1b,
Clec2d, Clec2h, Clec2i, Clec2l, Clec4a1, Clec4a2, Clec4a3, Clec4a4, Clec4b1, Clec4b2, Clec4d, Clec4e, Clec4g, Clec4n, Clec5a, Clec7a, Clec9a, Clhc1, Clic1, Clic4, Clic5, Clint1, Clip1, Clip2, Clk1,
Clk2, Clk3, Clk4, Clmp, Cln3, Cln5, Cln6, Cln8, Clns1a, Clock, Clp1, Clpb, Clpp, Clptm1, Clptm1l, Clpx, Clrn3, Clspn, Clstn1, Clstn3, Clta, Cltb, Cltc, Cltrn, Clu,
Cluh, Clybl, Cmah, Cmas, Cmbl, Cmc1, Cmc2, Cmc4, Cmip, Cmklr1, Cmpk1, Cmpk2, Cmss1, Cmtm2a, Cmtm2b, Cmtm3, Cmtm4, Cmtm6, Cmtm7, Cmtm8, Cmtr1, Cmtr2, Cmya5, Cnbd2, Cnbp,
Cndp2, Cnep1r1, Cnga1, Cnga3, Cnih1, Cnih2, Cnih3, Cnih4, Cnksr3, Cnmd, Cnn2, Cnn3, Cnnm2, Cnnm3, Cnnm4, Cnot1, Cnot10, Cnot11, Cnot12, Cnot2, Cnot3, Cnot4, Cnot6, Cnot6l, Cnot7,
Cnot8, Cnot9, Cnp, Cnppd1, Cnpy2, Cnpy3, Cnpy4, Cnr2, Cnrip1, Cnst, Cntd1, Cntfr, Cntln, Cntnap1, Cntrl, Cntrob, Coa3, Coa4, Coa5, Coa6, Coa7, Coa8, Coasy, Cobl, Cobll1,
Cog1, Cog2, Cog3, Cog4, Cog5, Cog6, Cog7, Cog8, Coil, Col10a1, Col11a1, Col11a2, Col15a1, Col17a1, Col18a1, Col1a1, Col22a1, Col23a1, Col24a1, Col25a1, Col27a1, Col2a1, Col4a2, Col4a5, Col4a6,
Col5a1, Col6a4, Col7a1, Col8a2, Colec12, Colgalt1, Colgalt2, Colq, Commd1, Commd10, Commd1b, Commd2, Commd3, Commd4, Commd5, Commd6, Commd7, Commd8, Commd9, Comp, Comt, Comtd1, Cop1, Copa, Copb1,
Copb2, Cope, Copg1, Copg2, Coprs, Cops2, Cops3, Cops4, Cops5, Cops6, Cops7a, Cops7b, Cops8, Cops9, Copz1, Copz2, Coq10a, Coq10b, Coq2, Coq3, Coq4, Coq5, Coq6, Coq7, Coq8a,
Coq8b, Coq9, Coro1a, Coro1b, Coro1c, Coro2a, Coro2b, Coro6, Coro7, Cotl1, Cox10, Cox11, Cox14, Cox15, Cox16, Cox17, Cox18, Cox19, Cox20, Cox4i1, Cox5a, Cox5b, Cox5b-ps, Cox6a1, Cox6b1,
Cox6b2, Cox6c, Cox7a1, Cox7a2, Cox7a2l, Cox7b, Cox7c, Cox8a, Coxfa4, Coxfa4l3, Cp, Cpa2, Cpa4, Cpa5, Cpap, Cpb1, Cpb2, Cpd, Cpe, Cpeb1, Cpeb2, Cpeb3, Cpeb4, Cped1, Cplane1,
Cplane2, Cplx3, Cpm, Cpn2, Cpne1, Cpne2, Cpne3, Cpne6, Cpne8, Cpox, Cpped1, Cpq, Cpsf1, Cpsf2, Cpsf3, Cpsf4, Cpsf6, Cpsf7, Cpt1a, Cpt2, Cptp, Cr1l, Cr2, Crabp2, Cracd,
Cracdl, Cracr2a, Cracr2b, Cradd, Cramp1, Crat, Crb1, Crb3, Crbn, Crcp, Creb1, Creb3, Creb3l2, Creb3l3, Creb5, Crebl2, Crebrf, Crebzf, Creg1, Creg2, Creld1, Creld2, Crem, Crim1, Crip1,
Crip2, Cript, Cripto, Crisp1, Crisp3, Crk, Crkl, Crlf1, Crlf2, Crlf3, Crls1, Crnkl1, Crocc, Crot, Crp, Crtam, Crtap, Crtc1, Crtc2, Crtc3, Cry1, Cry2, Cryaa, Cryba2, Cryba4,
Crybb3, Crybg1, Crybg2, Crygn, Cryl1, Cryz, Cryzl1, Cryzl2, Cs, Csad, Csde1, Cse1l, Csf1, Csf1r, Csf2, Csf2ra, Csf2rb, Csf2rb2, Csf3, Csf3r, Csgalnact1, Csgalnact2, Csk, Csnk1a1, Csnk1d,
Csnk1e, Csnk1g1, Csnk1g2, Csnk1g3, Csnk2a1, Csnk2a2, Csnk2b, Cspg4b, Cspg5, Cspp1, Csrnp1, Csrnp2, Csrp1, Csrp2, Csrp3, Cst3, Cst7, Csta2, Csta3, Cstad, Cstb, Cstdc2, Cstdc4, Cstf1, Cstf2,
Cstf2t, Cstf3, Ctbp1, Ctbp2, Ctbs, Ctc1, Ctcf, Ctdnep1, Ctdp1, Ctdsp1, Ctdsp2, Ctdspl, Ctdspl2, Cth, Ctif, Ctla2a, Ctla2b, Ctla4, Ctnna1, Ctnna3, Ctnnal1, Ctnnb1, Ctnnbip1, Ctnnbl1, Ctnnd1,
Ctnnd2, Ctns, Ctps1, Ctps2, Ctr9, Ctrc, Ctsa, Ctsb, Ctsc, Ctsd, Ctse, Ctsf, Ctsg, Ctsh, Ctsk, Ctsl, Ctso, Ctss, Ctsz, Cttn, Cttnbp2nl, Ctu1, Ctu2, Ctxn1, Ctxn2,
Cuedc1, Cuedc2, Cul1, Cul2, Cul3, Cul4a, Cul4b, Cul5, Cul7, Cul9, Cuta, Cutal, Cutc, Cux1, Cux2, Cuzd1, Cwc15, Cwc22, Cwc25, Cwc27, Cwf19l1, Cwf19l2, Cx3cl1, Cx3cr1, Cxadr,
Cxcl1, Cxcl10, Cxcl11, Cxcl12, Cxcl14, Cxcl15, Cxcl16, Cxcl2, Cxcl3, Cxcl5, Cxcl9, Cxcr2, Cxcr4, Cxcr5, Cxcr6, Cxxc1, Cyb561, Cyb561a3, Cyb561d1, Cyb561d2, Cyb5a, Cyb5b, Cyb5d1, Cyb5d2, Cyb5r1,
Cyb5r2, Cyb5r3, Cyb5r4, Cyb5rl, Cyba, Cybb, Cybc1, Cyc1, Cycs, Cyfip1, Cyfip2, Cygb, Cyhr1, Cyld, Cyp11a1, Cyp17a1, Cyp1a1, Cyp1b1, Cyp20a1, Cyp21a1, Cyp26a1, Cyp27a1, Cyp2a12, Cyp2a22, Cyp2ab1,
Cyp2c39, Cyp2c50, Cyp2c68, Cyp2c70, Cyp2d26, Cyp2d9, Cyp2e1, Cyp2j5, Cyp2j6, Cyp2j9, Cyp2r1, Cyp2s1, Cyp2u1, Cyp39a1, Cyp3a13, Cyp3a25, Cyp3a59, Cyp46a1, Cyp4a10, Cyp4f13, Cyp4f14, Cyp4f15, Cyp4f16, Cyp4f17, Cyp4f18,
Cyp4v3, Cyp51, Cyp7a1, Cyp7b1, Cyp8b1, Cyren, Cyria, Cyrib, Cys1, Cysltr1, Cysltr2, Cysrt1, Cystm1, Cyth1, Cyth2, Cyth3, Cyth4, Cytip, Czib, D130043K22Rik, D16Ertd472e, D17H6S53E, D2hgdh, D3Ertd751e, D5Ertd579e,
D630036H23Rik, D630039A03Rik, D630044L22Rik, D630045J12Rik, D6Ertd527e, D830039M14Rik, D8Ertd738e, D930020B18Rik, D930048N14Rik, Daam1, Dab2, Dab2ip, Dach1, Dach2, Dact1, Dact3, Dad1, Dag1, Dagla, Daglb, Dalrd3, Dap, Dap3, Dapk1, Dapk2,
Dapk3, Dapp1, Dars1, Dars2, Daxx, Dazap1, Dazap2, Dbf4, Dbi, Dbil5, Dbn1, Dbndd2, Dbnl, Dbp, Dbr1, Dbt, Dcaf1, Dcaf10, Dcaf11, Dcaf12, Dcaf13, Dcaf15, Dcaf17, Dcaf4, Dcaf5,
Dcaf6, Dcaf7, Dcaf8, Dcakd, Dcbld2, Dck, Dclk1, Dclk2, Dclk3, Dclre1a, Dclre1b, Dclre1c, Dcp1a, Dcp1b, Dcp2, Dcph1, Dcps, Dcst1, Dcst2, Dcstamp, Dctd, Dctn1, Dctn2, Dctn3, Dctn4,
Dctn5, Dctn6, Dctpp1, Dcun1d1, Dcun1d2, Dcun1d3, Dcun1d4, Dcun1d5, Dcx, Dcxr, Dda1, Ddah2, Ddb1, Ddb2, Ddc, Ddhd1, Ddhd2, Ddi2, Ddias, Ddit3, Ddit4, Ddn, Ddo, Ddost, Ddr1,
Ddrgk1, Ddt, Ddx1, Ddx10, Ddx11, Ddx17, Ddx18, Ddx19a, Ddx19b, Ddx20, Ddx21, Ddx23, Ddx24, Ddx25, Ddx27, Ddx31, Ddx39a, Ddx39b, Ddx3x, Ddx3y, Ddx41, Ddx42, Ddx43, Ddx46, Ddx47,
Ddx49, Ddx50, Ddx51, Ddx52, Ddx54, Ddx55, Ddx56, Ddx59, Ddx6, Ddx60, Deaf1, Decr1, Decr2, Dedd, Dedd2, Def6, Def8, Defb21, Defb23, Defb26, Defb28, Defb4, Defb52, Degs1, Dek,
Dele1, Dennd10, Dennd11, Dennd1a, Dennd1b, Dennd1c, Dennd2a, Dennd2c, Dennd2d, Dennd3, Dennd4a, Dennd4b, Dennd4c, Dennd5a, Dennd5b, Dennd6a, Dennd6b, Denr, Depdc1a, Depdc1b, Depdc5, Depdc7, Depp1, Deptor, Dera,
Derl1, Derl2, Derl3, Derpc, Desi1, Desi2, Det1, Dexi, Dffa, Dffb, Dgat1, Dgat2, Dgcr2, Dgcr6, Dgcr8, Dgka, Dgkd, Dgke, Dgkg, Dgkh, Dgkq, Dgkz, Dglucy, Dguok, Dhcr24,
Dhcr7, Dhdds, Dhdh, Dhfr, Dhodh, Dhps, Dhrs1, Dhrs11, Dhrs13, Dhrs3, Dhrs4, Dhrs7, Dhrs7b, Dhrs9, Dhx15, Dhx16, Dhx29, Dhx30, Dhx32, Dhx33, Dhx34, Dhx35, Dhx36, Dhx37, Dhx38,
Dhx40, Dhx57, Dhx58, Dhx8, Dhx9, Diablo, Diaph1, Diaph2, Diaph3, Dicer1, Dido1, Dimt1, Dio1, Dio2, Dio3, Dip2a, Dip2b, Dip2c, Dipk1a, Dipk1b, Dipk1c, Dipk2a, Diras2, Dis3, Dis3l,
Dis3l2, Disc1, Disp1, Disp2, Disp3, Dixdc1, Dkc1, Dkk2, Dlat, Dlc1, Dld, Dlec1, Dlg1, Dlg3, Dlg4, Dlg5, Dlgap1, Dlgap4, Dlgap5, Dlk2, Dll1, Dll3, Dll4, Dlst, Dlx1,
Dlx2, Dlx4, Dlx6, Dmac1, Dmac2, Dmac2l, Dmap1, Dmd, Dmgdh, Dmkn, Dmp1, Dmpk, Dmrt3, Dmrtc2, Dmtf1, Dmwd, Dmxl1, Dmxl2, Dna2, Dnaaf1, Dnaaf10, Dnaaf11, Dnaaf19, Dnaaf2, Dnaaf3,
Dnaaf4, Dnaaf5, Dnah1, Dnah17, Dnah2, Dnah6, Dnai1, Dnai2, Dnai3, Dnai4, Dnai7, Dnaja1, Dnaja2, Dnaja3, Dnaja4, Dnajb1, Dnajb11, Dnajb12, Dnajb13, Dnajb14, Dnajb2, Dnajb3, Dnajb4, Dnajb5, Dnajb6,
Dnajb9, Dnajc1, Dnajc10, Dnajc11, Dnajc12, Dnajc13, Dnajc14, Dnajc15, Dnajc16, Dnajc17, Dnajc18, Dnajc19, Dnajc2, Dnajc21, Dnajc22, Dnajc24, Dnajc25, Dnajc27, Dnajc28, Dnajc3, Dnajc30, Dnajc4, Dnajc5, Dnajc5b, Dnajc6,
Dnajc7, Dnajc8, Dnajc9, Dnal1, Dnal4, Dnali1, Dnase1l1, Dnase1l3, Dnase2a, Dner, Dnhd1, Dnlz, Dnm1, Dnm1l, Dnm2, Dnm3, Dnmbp, Dnmt1, Dnmt3a, Dnmt3b, Dnmt3l, Dnpep, Dnph1, Dntt, Dnttip1,
Dnttip2, Doc2a, Dock1, Dock10, Dock11, Dock2, Dock3, Dock4, Dock5, Dock6, Dock7, Dock8, Dock9, Dohh, Dok1, Dok2, Dok3, Dok4, Dok6, Dok7, Dolk, Dolpp1, Donson, Dop1a, Dop1b,
Dot1l, Dpagt1, Dpcd, Dpep2, Dpf1, Dpf2, Dpf3, Dph1, Dph2, Dph3, Dph5, Dph6, Dph7, Dpm1, Dpm2, Dpm3, Dpp3, Dpp4, Dpp7, Dpp8, Dpp9, Dpy19l1, Dpy19l3, Dpy19l4, Dpy30,
Dpys, Dpysl2, Dpysl3, Dpysl5, Dr1, Dram1, Dram2, Drap1, Drc10, Drc11, Drc11l, Drc2, Drc3, Drc4, Drc5, Drc7, Drc8, Drd1, Drg1, Drg2, Drosha, Dsc2, Dscam, Dscc1, Dse,
Dsel, Dsg2, Dsn1, Dst, Dstn, Dstyk, Dtd1, Dtd2, Dthd1, Dtl, Dtnb, Dtnbp1, Dtwd1, Dtwd2, Dtx1, Dtx2, Dtx3, Dtx3l, Dtx4, Dtymk, Duox2, Duoxa1, Duoxa2, Dus1l, Dus2,
Dus3l, Dus4l, Dusp1, Dusp10, Dusp11, Dusp12, Dusp13, Dusp14, Dusp16, Dusp18, Dusp19, Dusp2, Dusp22, Dusp23, Dusp28, Dusp29, Dusp3, Dusp4, Dusp5, Dusp6, Dusp7, Dusp8, Dusp9, Dut, Dux,
Dvl1, Dvl2, Dvl3, Dxo, Dydc1, Dym, Dync1h1, Dync1i2, Dync1li1, Dync1li2, Dync2h1, Dync2i1, Dync2li1, Dynll1, Dynll2, Dynlrb1, Dynlrb2, Dynlt1, Dynlt2b, Dynlt3, Dynlt4, Dynlt5, Dyrk1a, Dyrk1b, Dyrk2
